Organism: Danio rerio
Source: Alliance of Genome Resources disease annotations
Evidence codes: IEA electronic annotation

Associated genes (1):
- prop1 (PROP paired-like homeobox 1): implicated via orthology, IEA based on PROP1 (Hsa)

Disease: combined pituitary hormone deficiency 2
A combined pituitary hormone deficiency that has material basis in homozygous or compound heterozygous mutation in the PROP1 gene on chromosome 5q35.
Identifier: DOID:0061020
Synonyms: ateliotic dwarfism with hypogonadism; combined pituitary hormone deficiency type 2; CPHD2; Hanhart dwarfism; pituitary dwarfism III
Parent terms: is a autosomal recessive disease; is a combined pituitary hormone deficiency
